autosomal recessive nonsyndromic deafness 30
Danio rerio, Alliance of Genome Resources disease annotations

An autosomal recessive nonsyndromic deafness that is characterized by prelingual onset with severe to profound, stable hearing loss and has material basis in mutations in the MYO3A gene on chromosome 10p12.1.

Identifier: DOID:0110489
Synonyms: autosomal recessive deafness 30; AUTOSOMAL RECESSIVE NONSYNDROMIC HEARING LOSS 30; DFNB30; MYO3A-RELATED CONDITION
Parent terms: is a autosomal recessive nonsyndromic deafness
Evidence codes: IEA electronic annotation

Associated genes (1):
- myo3a (myosin IIIA): implicated via orthology, IEA based on MYO3A (Hsa), Myo3a (Mmu)
